Set: intersegmental artery
Species: Danio rerio
Database: FishEnrichr library Phenotype GeneRIF Predicted zscore
Set type: genes predicted for the term from their co-expression with genes already linked to it

Genes (99):
abcc6a, acvrl1, add3a, agr2, aldh1a2, angptl1a, angptl2b, aqp8a.1, avpr1aa, bmp10, cav1, cavin1b, ccdc80, ccl25b, ccn2a, cdh5, col9a1b, creb3l2, crip2, cxcl18b, cyp1c1, cyp26b1, dpt, dusp6, ednraa,
egf, egfl7, egfra, egr1, entpd5a, epas1b, flt1, flt4, fn1a, fn1b, fosab, fosl2, gadd45ba, gna12a, heg1, hspa12b, ifitm1, igf2b, ihhb, il6st, jdp2b, jun, kank2, kdr, kdrl,
klf6a, lama5, loxl3b, ltbp3, mespbb, mgp, mkxa, mmp14a, mmp14b, mmp15a, mmp2, msrb3, mvp, myo1cb, nog2, osr1, pdgfrb, piezo1, plod1a, ptges, rasl11b, rhoua, scube1, sdc2, sdc4,
sele, sema3d, serpine1, shha, shhb, slit3, smad1, smad3a, smad9, socs3a, sparc, spry4, tbx18, tcf21, tgfb1a, tgfb2, tgfb3, tie1, timp2a, tmem88a, tnfrsf1a, trpv4, urp1, wt1b
